Gene list: 15870177-FigureS4
Species: Homo sapiens
Database: Harmonizome dataset GeneSigDB Published Gene Signatures
Study: PMID:15870177
Link: http://genesigdb.org/genesigdb/signaturedetail.jsp?signatureId=15870177-FigureS4
Set type: PubMedID
Association: gene-PubMedID associations by PubMedID of publication reporting gene signature
Measurement: association by data aggregation

Genes (30):
- IL15RA (interleukin 15 receptor subunit alpha)
- NCF2 (neutrophil cytosolic factor 2)
- VIM (vimentin)
- LITAF (lipopolysaccharide induced TNF factor)
- CD44 (CD44 molecule (IN blood group))
- CFLAR (CASP8 and FADD like apoptosis regulator)
- STAT5A (signal transducer and activator of transcription 5A)
- IER2 (immediate early response 2)
- CCL2 (C-C motif chemokine ligand 2)
- ADGRE1 (adhesion G protein-coupled receptor E1)
- SDC4 (syndecan 4)
- EGR1 (early growth response 1)
- CCL3L1 (C-C motif chemokine ligand 3 like 1)
- SOD2 (superoxide dismutase 2)
- CCR7 (C-C motif chemokine receptor 7)
- IER3 (immediate early response 3)
- ICAM1 (intercellular adhesion molecule 1)
- HLA-F (major histocompatibility complex, class I, F)
- DUSP1 (dual specificity phosphatase 1)
- NFKB2 (nuclear factor kappa B subunit 2)
- STX4 (syntaxin 4)
- CCL4 (C-C motif chemokine ligand 4)
- MYB (MYB proto-oncogene, transcription factor)
- IRF1 (interferon regulatory factor 1)
- CD69 (CD69 molecule)
- CCND2 (cyclin D2)
- NFKBIA (NFKB inhibitor alpha)
- IL2RA (interleukin 2 receptor subunit alpha)
- JUNB (JunB proto-oncogene, AP-1 transcription factor subunit)
- CCL22 (C-C motif chemokine ligand 22)
